Organism: Arabidopsis thaliana
Source: Plant Cistrome DAP-seq (O'Malley et al. 2016) (part 2 of 2)
Assay: DAP-seq on PCR-amplified, unmethylated leaf genomic DNA
Peaks: 13743
Target rule: peak summit from 1,000 bp upstream to 200 bp downstream of the gene start

Genes with a peak near their start, continued:
AT4G16146, AT4G16165, AT4G16260, AT4G16430, AT4G16470, AT4G16563, AT4G16680, AT4G16750, AT4G16770, AT4G16835, AT4G16970, AT4G16980, AT4G17085, AT4G17310, AT4G17486, AT4G17612, AT4G17713, AT4G17720, AT4G17810, AT4G17830, AT4G17850, AT4G17860, AT4G17940, AT4G17950, AT4G17960,
AT4G18080, AT4G18110, AT4G18180, AT4G18310, AT4G18320, AT4G18380, AT4G18422, AT4G18500, AT4G18520, AT4G18840, AT4G18850, AT4G19180, AT4G19380, AT4G19440, AT4G19500, AT4G19580, AT4G19630, AT4G19760, AT4G19800, AT4G19970, AT4G20200, AT4G20830, AT4G20840, AT4G20880, AT4G21216,
AT4G21250, AT4G21323, AT4G21366, AT4G21460, AT4G21580, AT4G21630, AT4G21640, AT4G21660, AT4G21740, AT4G21870, AT4G21880, AT4G21895, AT4G21910, AT4G21950, AT4G21970, AT4G22050, AT4G22214, AT4G22235, AT4G22290, AT4G22390, AT4G22400, AT4G22430, AT4G22740, AT4G22758, AT4G22770,
AT4G22820, AT4G22840, AT4G22870, AT4G22940, AT4G22960, AT4G22990, AT4G23040, AT4G23050, AT4G23080, AT4G23110, AT4G23120, AT4G23340, AT4G23380, AT4G23460, AT4G23510, AT4G23580, AT4G23720, AT4G23860, AT4G23882, AT4G23915, AT4G23970, AT4G24070, AT4G24140, AT4G24200, AT4G24410,
AT4G24565, AT4G24610, AT4G24710, AT4G24973, AT4G24975, AT4G25070, AT4G25250, AT4G25433, AT4G25845, AT4G26385, AT4G26390, AT4G26400, AT4G26460, AT4G26485, AT4G26488, AT4G26710, AT4G26810, AT4G26820, AT4G26920, AT4G26965, AT4G26990, AT4G27090, AT4G27652, AT4G27657, AT4G27720,
AT4G27745, AT4G27810, AT4G27885, AT4G27890, AT4G28140, AT4G28180, AT4G28181, AT4G28260, AT4G28340, AT4G28350, AT4G28397, AT4G28450, AT4G28460, AT4G28703, AT4G28770, AT4G28775, AT4G28780, AT4G28815, AT4G28840, AT4G29103, AT4G29110, AT4G29120, AT4G29440, AT4G29680, AT4G29710,
AT4G29930, AT4G29950, AT4G29980, AT4G29990, AT4G30030, AT4G30400, AT4G30540, AT4G30650, AT4G30660, AT4G30680, AT4G30690, AT4G30770, AT4G30800, AT4G30840, AT4G30880, AT4G31130, AT4G31240, AT4G31248, AT4G31250, AT4G31265, AT4G31310, AT4G31330, AT4G31450, AT4G31470, AT4G31480,
AT4G31620, AT4G31630, AT4G31640, AT4G31760, AT4G31880, AT4G31895, AT4G32000, AT4G32030, AT4G32080, AT4G32190, AT4G32340, AT4G32342, AT4G32350, AT4G32375, AT4G32530, AT4G32800, AT4G32860, AT4G32920, AT4G32924, AT4G33070, AT4G33080, AT4G33145, AT4G33280, AT4G33467, AT4G33490,
AT4G33500, AT4G33625, AT4G33660, AT4G33666, AT4G33730, AT4G33770, AT4G33800, AT4G33820, AT4G33945, AT4G33980, AT4G34150, AT4G34170, AT4G34265, AT4G34270, AT4G34272, AT4G34280, AT4G34300, AT4G34330, AT4G34555, AT4G34780, AT4G34920, AT4G34960, AT4G35110, AT4G35200, AT4G35210,
AT4G35510, AT4G35720, AT4G35750, AT4G35785, AT4G35820, AT4G35837, AT4G35840, AT4G35910, AT4G36180, AT4G36268, AT4G36270, AT4G36430, AT4G36460, AT4G36500, AT4G36510, AT4G36580, AT4G36590, AT4G36600, AT4G36770, AT4G36820, AT4G37110, AT4G37170, AT4G37175, AT4G37190, AT4G37510,
AT4G37608, AT4G37685, AT4G37710, AT4G38050, AT4G38052, AT4G38690, AT4G38820, AT4G39020, AT4G39270, AT4G39361, AT4G39404, AT4G39470, AT4G39530, AT4G39560, AT4G39675, AT4G39700, AT4G39720, AT4G39795, AT4G39820, AT4G39830, AT4G40042, AT4G40045, AT4G40065, AT4G40070, AT5G01140,
AT5G01225, AT5G01250, AT5G01570, AT5G01660, AT5G01760, AT5G01790, AT5G01800, AT5G01880, AT5G01990, AT5G02000, AT5G02021, AT5G02090, AT5G02385, AT5G02420, AT5G02430, AT5G02460, AT5G02530, AT5G02615, AT5G02650, AT5G02670, AT5G02811, AT5G03030, AT5G03050, AT5G03204, AT5G03250,
AT5G03310, AT5G03640, AT5G03837, AT5G03890, AT5G03930, AT5G03970, AT5G04010, AT5G04020, AT5G04045, AT5G04080, AT5G04160, AT5G04170, AT5G04347, AT5G04420, AT5G05070, AT5G05090, AT5G05113, AT5G05120, AT5G05180, AT5G05220, AT5G05230, AT5G05250, AT5G05598, AT5G05600, AT5G05657,
AT5G05750, AT5G05820, AT5G05830, AT5G05890, AT5G06020, AT5G06030, AT5G06220, AT5G06330, AT5G06370, AT5G06380, AT5G06560, AT5G06700, AT5G06740, AT5G06990, AT5G07030, AT5G07580, AT5G07620, AT5G07842, AT5G07850, AT5G08110, AT5G08391, AT5G08430, AT5G08690, AT5G08750, AT5G08770,
AT5G09225, AT5G09445, AT5G09490, AT5G09620, AT5G09995, AT5G10010, AT5G10070, AT5G10080, AT5G10455, AT5G10800, AT5G10950, AT5G11020, AT5G11250, AT5G11310, AT5G11325, AT5G11412, AT5G11560, AT5G11830, AT5G11840, AT5G11930, AT5G12010, AT5G12043, AT5G12070, AT5G12120, AT5G12236,
AT5G12270, AT5G12300, AT5G12323, AT5G12340, AT5G12450, AT5G12900, AT5G12910, AT5G12960, AT5G13520, AT5G13825, AT5G13880, AT5G13920, AT5G14105, AT5G14230, AT5G14360, AT5G14460, AT5G14480, AT5G14730, AT5G14770, AT5G14880, AT5G14940, AT5G15000, AT5G15030, AT5G15040, AT5G15050,
AT5G15110, AT5G15120, AT5G15240, AT5G15320, AT5G15780, AT5G16040, AT5G16070, AT5G16300, AT5G16340, AT5G16430, AT5G16453, AT5G16486, AT5G16500, AT5G16567, AT5G16610, AT5G16640, AT5G16860, AT5G16920, AT5G17340, AT5G17350, AT5G17470, AT5G17500, AT5G17540, AT5G17730, AT5G17840,
AT5G17960, AT5G18037, AT5G18040, AT5G18230, AT5G18245, AT5G18420, AT5G18430, AT5G18550, AT5G18750, AT5G18900, AT5G19175, AT5G19270, AT5G19340, AT5G19500, AT5G19710, AT5G19720, AT5G19729, AT5G19800, AT5G20090, AT5G20100, AT5G20110, AT5G20180, AT5G20225, AT5G20640, AT5G20950,
AT5G20970, AT5G21940, AT5G22020, AT5G22050, AT5G22140, AT5G22150, AT5G22270, AT5G22460, AT5G22470, AT5G22520, AT5G22670, AT5G22850, AT5G22990, AT5G23035, AT5G23155, AT5G23180, AT5G23212, AT5G23240, AT5G23360, AT5G23390, AT5G23470, AT5G23490, AT5G23550, AT5G23575, AT5G23840,
AT5G23950, AT5G23970, AT5G24200, AT5G24260, AT5G24318, AT5G24650, AT5G25000, AT5G25100, AT5G25210, AT5G25280, AT5G25360, AT5G25400, AT5G25410, AT5G25420, AT5G25425, AT5G25440, AT5G25754, AT5G25790, AT5G25850, AT5G25860, AT5G25950, AT5G26130, AT5G26250, AT5G26260, AT5G26270,
AT5G26290, AT5G26360, AT5G26670, AT5G26680, AT5G26730, AT5G26805, AT5G26990, AT5G27280, AT5G27330, AT5G27340, AT5G27530, AT5G27690, AT5G27770, AT5G27810, AT5G27930, AT5G28010, AT5G28052, AT5G28220, AT5G28262, AT5G28288, AT5G28690, AT5G28740, AT5G28820, AT5G30520, AT5G32613,
AT5G33355, AT5G34780, AT5G35200, AT5G35510, AT5G35525, AT5G35690, AT5G35695, AT5G35890, AT5G35910, AT5G36130, AT5G36190, AT5G36240, AT5G36980, AT5G37030, AT5G37150, AT5G37160, AT5G37280, AT5G37420, AT5G37440, AT5G37470, AT5G37475, AT5G37530, AT5G37560, AT5G37590, AT5G37610,
AT5G37795, AT5G37960, AT5G38080, AT5G38212, AT5G38240, AT5G38270, AT5G38314, AT5G38350, AT5G38396, AT5G38440, AT5G38550, AT5G38570, AT5G38760, AT5G38810, AT5G39010, AT5G39120, AT5G39240, AT5G39330, AT5G39430, AT5G39730, AT5G39840, AT5G39895, AT5G39900, AT5G39910, AT5G39940,
AT5G39980, AT5G39990, AT5G40030, AT5G40180, AT5G40275, AT5G40290, AT5G40410, AT5G40530, AT5G41110, AT5G41190, AT5G41250, AT5G41320, AT5G41330, AT5G41401, AT5G41430, AT5G41460, AT5G41540, AT5G41590, AT5G41614, AT5G41660, AT5G41670, AT5G41675, AT5G41680, AT5G41690, AT5G41800,
AT5G42146, AT5G42203, AT5G42232, AT5G42235, AT5G42370, AT5G42420, AT5G42500, AT5G42510, AT5G42530, AT5G42567, AT5G42620, AT5G42825, AT5G42830, AT5G42910, AT5G43440, AT5G43590, AT5G43640, AT5G43710, AT5G43830, AT5G43920, AT5G44065, AT5G44090, AT5G44260, AT5G44283, AT5G44286,
AT5G44345, AT5G44410, AT5G44450, AT5G44495, AT5G44500, AT5G44562, AT5G44565, AT5G44575, AT5G44585, AT5G44830, AT5G44860, AT5G44950, AT5G44970, AT5G44973, AT5G45120, AT5G45275, AT5G45428, AT5G45430, AT5G45490, AT5G45580, AT5G45660, AT5G45780, AT5G46013, AT5G46040, AT5G46080,
AT5G46090, AT5G46140, AT5G46230, AT5G46430, AT5G46440, AT5G46600, AT5G46650, AT5G46730, AT5G46840, AT5G46871, AT5G46877, AT5G46890, AT5G47000, AT5G47160, AT5G47180, AT5G47290, AT5G47300, AT5G47310, AT5G47330, AT5G47390, AT5G48240, AT5G48270, AT5G48310, AT5G48320, AT5G48412,
AT5G48480, AT5G48560, AT5G48730, AT5G48750, AT5G48960, AT5G49120, AT5G49130, AT5G49334, AT5G49380, AT5G49410, AT5G49430, AT5G49525, AT5G49640, AT5G49665, AT5G49710, AT5G49780, AT5G49860, AT5G50000, AT5G50060, AT5G50115, AT5G50290, AT5G50330, AT5G50340, AT5G50345, AT5G50360,
AT5G50361, AT5G50450, AT5G50860, AT5G50880, AT5G50910, AT5G50930, AT5G50940, AT5G51030, AT5G51090, AT5G51180, AT5G51310, AT5G51390, AT5G51410, AT5G51470, AT5G51520, AT5G51570, AT5G51680, AT5G51730, AT5G51770, AT5G51790, AT5G52010, AT5G52020, AT5G52030, AT5G52330, AT5G52450,
AT5G52670, AT5G52680, AT5G52690, AT5G52780, AT5G52940, AT5G52975, AT5G53010, AT5G53030, AT5G53045, AT5G53150, AT5G53310, AT5G53480, AT5G53490, AT5G53588, AT5G53590, AT5G53592, AT5G53610, AT5G53940, AT5G53960, AT5G53990, AT5G54215, AT5G54300, AT5G54375, AT5G54480, AT5G54550,
AT5G54569, AT5G54620, AT5G54760, AT5G55132, AT5G55135, AT5G55410, AT5G55460, AT5G55550, AT5G55560, AT5G55650, AT5G55660, AT5G55680, AT5G55750, AT5G55770, AT5G55856, AT5G55893, AT5G55970, AT5G56040, AT5G56060, AT5G56190, AT5G56200, AT5G56260, AT5G56365, AT5G56369, AT5G56390,
AT5G56430, AT5G56610, AT5G56670, AT5G56890, AT5G57010, AT5G57060, AT5G57070, AT5G57210, AT5G57330, AT5G57340, AT5G57345, AT5G57400, AT5G57640, AT5G57650, AT5G57655, AT5G57720, AT5G57730, AT5G58005, AT5G58400, AT5G58800, AT5G58830, AT5G59020, AT5G59100, AT5G59330, AT5G59450,
AT5G59490, AT5G59500, AT5G59660, AT5G59662, AT5G59670, AT5G59700, AT5G59760, AT5G59940, AT5G59950, AT5G60000, AT5G60010, AT5G60142, AT5G60150, AT5G60250, AT5G60330, AT5G60350, AT5G60390, AT5G60580, AT5G60680, AT5G60760, AT5G60945, AT5G61260, AT5G61290, AT5G61445, AT5G61590,
AT5G61620, AT5G61680, AT5G61710, AT5G61835, AT5G61910, AT5G61920, AT5G62060, AT5G62080, AT5G62110, AT5G62130, AT5G62240, AT5G62330, AT5G62340, AT5G62360, AT5G62560, AT5G62576, AT5G62820, AT5G62830, AT5G62865, AT5G62910, AT5G63060, AT5G63063, AT5G63065, AT5G63070, AT5G63195,
AT5G63200, AT5G63240, AT5G63250, AT5G63260, AT5G63340, AT5G63690, AT5G63905, AT5G63940, AT5G63990, AT5G64030, AT5G64250, AT5G64690, AT5G64820, AT5G64850, AT5G65166, AT5G65240, AT5G65300, AT5G65305, AT5G65480, AT5G65910, AT5G65925, AT5G66180, AT5G66370, AT5G66430, AT5G66530,
AT5G66535, AT5G66560, AT5G66580, AT5G66675, AT5G66710, AT5G66930, AT5G67050, AT5G67390, AT5MAT, ATA27, AtATG18a, ATC, ATCRT1, ATDOF4.2, ATERDJ2A, ATG18B, ATG2, ATG3, ATGA2OX3, ATHB54, ATI2, ATK4, AtkdsA1, ATL15, ATL2,
ATL4H, ATMYC1, ATNTT2, ATOBGM, ATPD, ATPK7, ATPMEPCRC, AtPOT1b, ATR, ATRER1A, ATRX, AtRZ-1c, ATSAC1, ATSYP24, ATSYTF, ATXRCC1, AUF2, AVA-P4, AXR3, AZG1, B120, BAG4, BAM3, BAM4, BAM5,
BBC1, BBX12, BBX13, BBX26, BBX28, BBX29, BBX8, BCAT-1, BCAT3, BCB, BEL1, BET9, BETA-OHASE 1, BETA-TIP, BG3, BGAL12, BGAL15, BGAL4, BGL2, BGLU10, BGLU15, BGLU19, BGLU22, BGLU28, BGLU34,
BGLU43, BGLU6, BGLU7, BGLU8, BHLH100, BHLH32, bHLH34, BIGYIN, BIN4, BLH4, BLH5, BLH7, BLOS2, BNQ2, BOR1, BOR4, BPC1, BPM3, BPM6, BPS1, BR6OX2, BRC1, BRCC36A, BRD4, BRL3,
BSK2, BSK8, BSL3, BST1, BT1, BTI3, BUB3.2, bZIP19, BZIP27, BZIP49, bZIP58, BZO1, c-NAD-MDH1, C/VIF1, CAB1, CAF1, CAMBP25, CAN, Cand3, CAO, CASP1, CAX1, CAX2, CAX3, CBF2,
CBL1, CBL9, CCB4, CCD8, CcdA, CCR1, CDC27a, cdc2cAt, CDC48, CDC6, CDEF1, CDKB1;2, CDKD1;3, CDKE;1, CDPK19, CDR1, CDS5, CDT1A, CEL3, CEP3, CER7, CEV1, CFM3B, CH1, CHLI1,
CHR11, CHR34, CHUP1, CHX17, CHX26, CHX27, CIA2, CID3, CID9, CIP4.1, CIPK1, CIPK16, CIPK17, CIPK20, CIPK21, CIPK7, CKA3, CKL2, CLA1, CLC-C, CLE16, CLE2, CLE21, CLE22, CLE7,
CLE8, CLL2, CM3, CML43, CNGC19, CNX2, COBL10, COBL8, COL9, COPT3, COR15B, COR27, COR314-TM2, COR413-PM1, COR47, CORI3, CP1, CP12-3, CP29, CP33, CPK13, CPK16, CPK2, CPK25, CPK27,
CPK4, CPK9, CPL1, CPN60B, CPR1, CRA1, CRC, CRCK3, CRF4, CRF5, CRK16, CRK26, CRK34, CRK8, CRT1, CSLC12, CSLG3, CSP3, CSP41A, CSR1, CSTF77, CSY5, CTEXP, cwINV4, CWLP,
CXXS2, CYC3B, CYCB1;4, CYCB2;3, CYCD2;1, CYCD3;2, CYCD4;1, CYCD4;2, CYCD6;1, CYCJ18, CYCT1;4, CYN, CYP59, CYP702A6, CYP705A12, CYP705A18, CYP705A25, CYP705A27, CYP706A6, CYP706A7, CYP707A1, CYP707A2, CYP709B1, CYP714A2, CYP716A2,
CYP718, CYP71A19, CYP71A25, CYP71B14, CYP71B25, CYP71B26, CYP71B28, CYP71B5, CYP724A1, CYP72A14, CYP76C6, CYP77A9, CYP78A7, CYP79B3, CYP79C1, CYP81F3, CYP82F1, CYP86A1, CYP86A7, CYP86A8, CYP86C1, CYP86C4, CYP89A6, CYP93D1, CYP94B3,
CYP94D2, CYP96A10, CYP96A11, CYP96A12, CYP96A9, CYP97A3, CYSD1, D27, DAN1, DAZ2, DAZ3, DCAF1, DCL4, DCP5-L, DDF1, DDL, DECOY, DEG11, DEG4, DER1, DEX1, DFL2, DGK2, DGK3, DGL,
DGR2, DHDPS2, DHNAT2, DHS, DHS2, DIC2, DIC3, DIN10, DIR5, DIS2, DiT2.2, DND1, DNF, dNK, DOF2.4, DOF4.3, DOF4.5, DOF4.7, DOF6, DOG1, DOT5, DPB, DPBF2, DPE1, DREB19,
DREB2A, DREB2C, DRM3, DSS1(I), DSS1(V), DUR3, DWA1, DWF1, EB1a, ECA3, ECT4, EDA25, EDA30, EDA36, EDA5, EDA6, EDL2, eEF-1Bb1, EGY1, EGY2, EHD1, EHD2, EIF3B-2, EIF4A-2, EIF4A1,
EIL2, EIR1, ELF4, ELF5, ELP1, ELP6, EM1, EMB1006, emb1138, emb1187, emb1211, EMB1241, emb1644, EMB1687, emb1688, EMB2016, EMB2219, emb2386, emb2394, emb2410, emb2742, emb2746, EMB2759, EMB2775, EMB2777,
EMB2785, EMB2786, EMB2816, EMB3006, EMB3131, EML1, EML3, ENDO4, ENODL22, ENODL4, ENODL5, ENODL6, EPR1, ER, ERA1, ERD15, ERD3, ERD6, ERF2, ERF38, ERF9, ERMO2, ERS2, ESR1, ETR1,
ETR2, ETT, EX1, EXGT-A3, EXL2, EXL5, EXLA1, EXO70A2, EXO70D1, EXO70D2, EXO70E1, EXO70H2, EXPA13, EXPA5, EXPB1, EXT12, F3H, FAB1B, FAB1D, FAD5, FAH1, FAH2, FAP1, FBA8, FBW2,
FC1, FDH, FES1, FHL, FIP1, FK, FKBP13, FKBP15-1, FKF1, FLA5, FLA7, FLS2, FMA, FMO, FMO1, FNR2, FRD3, FRK1, FRL2, FRO5, FTRA1, FTRA2, FTSZ2-2, FUC95A, FUT2,
FUT3, FUT9, FYD, FZF, FZR2, G3Pp5, GA20OX4, GA20OX5, GA2OX2, GAD2, GAD5, GAE6, GALK, GASA4, GATA1, GATA20, GATA9, GATL10, GATL2, GATL7, GB1, GC1, GCT, GDH1, GDH3,
GDPD3, GDPD5, GDU5, GER3, GGH2, GGP1, GGPS1, GH3.17, GH3.4, GH9B12, GH9B17, GH9B5, GIK, GK-1, GLL22, GLN1.3, GLR1.1, GLR2.2, GLR2.3, GLR2.6, GLR3.4, GLR3.5, GLTP3, GLU1, GLUR2,
GLX2-1, GLYI8, GMI1, GN, GolS10, GolS3, GP ALPHA 1, GPAT6, GPAT8, GPT2, GPX2, GPX6, GRF2, GRP14, GRP16, GRP3S, GRP9, GrxC5, GS1, GSK1, GSO2, GSR 1, GSTT3, GSTU1, GSTU26,
GT13, GT18, GTE3, GTG1, GulLO2, GulLO3, GulLO7, GUN1, GUS1, HA4, HA6, HAI2, HAK5, HAM3, HAP8, HAT22, HB-12, HB-2, HB-7, HCF106, HDA9, HDG4, HDG8, HEMA1, HEMD,
HERK2, HHP4, HIPP21, HIR1, HIRA, HMA1, HMT3, HOS3-1, HR2, HR3, HRGP1, HRS1, HS1, HSFA2, HSFA6B, HSFB3, HSP1, HSP91, HTA7, HTB9, HTR12, HVA22A, HVA22C, HVA22E, HVA22F,
HVT1, HYR1, I-2, IAA15, IAA31, IAA32, IAA5, IAA6, IAMT1, ICS2, IDD12, IDD2, IDD4, IDH-VI, IDH1, IDL1, IDL5, IGMT1, IGMT4, IGPD, IKU1, ILL5, IMB1, IMP4, IMS2,
INO, INT2, INT3, INT4, INV-E, INVH, IPP1, IPS1, IPT7, IQD12, IQD19, IQD5, ISA1, IVD, IWS2, J8, JAL34, JMJ14, JMJD5, KAN3, KAPP, KASI, KCO1, KCO6, KEA1,
KEG, KNAT4, KNAT6, KPL, KRP6, KT5, KU70, KUP9, LAC10, LAC3, LAC5, LACS2, LACS4, LAG13, LAP1, LARP1c, LAX2, LBD14, LBD2, LBD32, LBD40, LCAT3, LCD1, LCR12, LCR19,
LCR30, LCR38, LCR4, LCR43, LCR46, LCR48, LCR49, LCR5, LCR52, LCR56, LCR58, LCR6, LCR63, LCR69, LCR7, LCR73, LCR75, LCR81, LCR86, LDA, LDL2, LEA7, LECRKA4.1, LECRKA4.3, LEJ1,
LEP, LETM1, LFY, LHB1B1, LHCA2, LHCA4, Lhca5, LHCB2.3, LHCB4.3, LHT1, LHT2, LHT7, LINC2, LIP1, LOB, LOG2, LOG4, LOG6, LOH2, LON3, LOS1, LOX2, LOX5, LPA66, LPR2,
LRB3, LRE, LRX1, LSM1A, LSM8, LSU3, LTA3, LTI30, LTP4, LUL1, LUL3, LYC, LYK3, LZF1, MAM1, maMYB, MAN1, MAP18, MAP1B, MAP1C, MAP65-9, MAP70-1, MAP70-2, MAP70-5, MAPKKK15,
MAPKKK19, MAPKKK21, MAPR4, MBD02, MBR1, MC6, MCC1, MEA, MED19A, MED32, MEE11, MEE14, MEE16, MEE51, MEE55, MEE57, MEE59, MEE62, MEE69, MES17, MES18, MES7, MES9, MET1, MFP1,
MGT2, MGT4, MHX, MIA40, MIF1, MINE1, MIOX2, MIOX4, MIR156e, MIR157a, MIR157b, MIR159b, MIR166c, MIR167d, MIR169e, MIR169i, MIR169j, MIR169k, MIR169l, MIR172b, MIR172c, MIR319c, MIR395c, MIR395e, MIR395f,
MIR396a, MIR397b, MIR399f, MIR414, MIR416, MIR774a, MIR778, MIR780, MIR781a, MIR833a, MIR845b, MIR847, MIR857, MIR859, MIR863, MIR865, MIR869, MKS1, ML1, ML3, ML4, MLO14, MLP28, MLP329, MLP34,
MLP43, MLS, MMT, MNS3, MOT1, MPK1, MPK10, MPK16, MPK18, MPK4, MPK5, MSL3, MSL9, MSRB7, MSS1, MT1C, MT2A, MT2B, mtACP2, MTM2, MTO2, MTO3, MUB2, MUS81, MYB105,
MYB107, MYB111, MYB114, MYB118, MYB119, MYB19, MYB21, MYB22, MYB27, MYB29, MYB3R2, MYB41, MYB42, MYB45, MYB54, MYB59, MYB64, MYB67, MYB73, MYB74, MYB76, MYB78, MYB82, MYB84, MYB9,
MYB92, MYB94, MYB96, MYB99, MYBL2, MYC4, MYR2, NAC004, NAC007, NAC047, NAC049, NAC061, NAC063, NAC069, NAC088, NAC095, NAC105, NAC3, NACA5, NADK1, NADK2, NADK3, NAGS2, NAP12, NAP5,
NAPRT1, NAS3, NCED2, NCED4, NCED6, NDC1, NEK1, NEK5, NET4A, NF-YA5, NF-YB3, NF-YC7, NGA1, NGA2, NHO1, NIG, NIH, NIK1, NIMIN1, NIP1, NIT4, NLP1, NLP7, nMAT1, NMD3,
NP1, nPAP, NPC1, NPQ6, NPU, NPX1, NPY4, NPY5, NRPA2, NRPD2B, NRT1:2, NRT2.2, NRT2.6, NRT2:1, NSH3, NSP2, NST1, NTL8, NTT1, NUC, NUC-L2, NUDT17, NUDT20, NUDX27, NUFIP,
NUP1, NYC1, OBP2, OBP4, OCT2, OEP6, OFP15, OFP18, OFP3, OFP9, OHP, OMT1, OPS, OPT2, OPT9, ORP4B, OTLD1, OTP81, OTP87, OXA1, OXP1, OZF2, P1R1, P4H2, P5CS1,
PAB2, PAB3, PAB5, PAC1, PAD4, PAH2, PAI2, PANK2, PAO1, PAP13, PAP28, PAP3, PAS1, PAT1, PATL2, PBB1, PBE1, PBG1, PBP1, pBRP2, PBS2, PC1, PCK1, PCME, PCS2,
PDE135, PDE149, PDE337, PDIL5-2, PDIL5-3, PDK, PDLP1, PEI1, PEL1, PEL3, PEP, PEPC1, PER4, PERK1, PERK10, PERK8, PEX11A, PEX11C, PFA-DSP2, PFD5, PFK1, PFK6, PGGT-I, PGL2, PGM,
PGN, PGRL1B, PGY1, PHB7, PHE1, PHL1, PHT1;1, PHT1;2, PHT1;4, PHT1;8, PHT2;1, PHT4;1, PHT4;2, PHYE, PIA1, PIFI, PIN1AT, PIP1A, PIRL3, PIT1, PKP-BETA1, PKR2, PLA2-ALPHA, PLA2-DELTA, PLA2A,
PLC2, PLC4, PLDALPHA3, PLDGAMMA2, PLDP1, PLP3a, PLP8, PLS, Plsp2A, PME2, PMR5, PMR6, PNC2, POLD4, POP2, PORA, PORB, PP2-A12, PP2-A14, PP2-A15, PP2-A2, PP2-A5, PP2-B1, PP2-B11, PP2-B12,
PP2-B14, PPa2, PPR2, PR5, PRA1.A3, PRA1.E, PRA1.H, PRB1, PrfB3, PRH75, PRMT11, PRORP2, PROT1, ProT3, PRP2, PRP40A, PRR3, PRR7, PRR9, PS1, PSAD-1, PSAE-1, PSAL, PSBP-1, PSBTN,
PSBX, PSD, PSK1, PSK4, PSL4, PTAC14, PTAC16, PTAC17, PTB2, PTF1, PTM, PTR1, PTR5, PTR6, PUB12, PUB18, PUB49, PUM12, PUM15, PUM18, PUM22, PUM24, PUM7, PUM8, PUMP1,
PUP1, PUP17, PUP3, PUP7, PUT5, PWD, PYL6, PYL7, PYR1, QRT1, QRT2, QUA3, QUL2, QWRF2, RAB11c, RAB6A, RAB7A, RABA1e, RABC2b, RABE1b, RABG3d, RAC2, RAD54, RALFL12, RALFL13,
RALFL25, RALFL28, RALFL30, RALFL8, RANGAP2, RAP2.10, RAP2.11, RAP2.2, RAP2.9, RAPTOR1, RAV2, RBCS3B, RbcX1, RBE, RBL, RBL3, RCA, RCAR1, RCD1, RCE1, RCI2A, RCI3, RECQL2, REF6, RER1B,
REV, RFL1, RGF9, RHA1A, RHA1B, RHA2B, RHA3A, RHA3B, RHC2A, RHD3, RHD4, RHL2, RHS8, RIC10, RIC4, RIC7, RIN3, RING1A, RIP1, RK3, RKD3, RKD4, RKF1, RL1, RL2,
RL3, RL6, RLK, RLK4, RLP15, RLP16, RLP25, RLP28, RLP29, RLP4, RLP54, RLP57, RMA1, RMA3, RNEE/G, RNR1, ROC1, ROC2, ROC5, ROH1, ROPGEF6, ROT3, ROXY2, RPB5D, RPK1,
RPK2, RPL15, RPL3B, RPN5B, RPN8A, RPP27, RPS5A, RPT3, RR10, RR13, RR16, RR17, RR19, RR21, RR23, RR24, RRG, RRTF1, RS27A, RS31a, RS41, RSH2, RSL1, RST1, RSW10,
RTFL10, RTFL11, RTFL19, RTFL21, RTFL4, RTFL7, RTL1, RTM1, RTNLB13, RUG1, RUG3, SAB, SAC3A, SAC3B, SAF1, SAG18, SAG29, SAP7, SAUL1, SAUR20, SBE2.1, SBH1, SBP3, SBPASE, SBT1.3,
SBT3.5, SBT4.13, SCI1, SCL14, SCL21, SCL30, SCL30A, SCO1, SCO2, scpl18, scpl21, scpl22, scpl28, scpl29, scpl31, SCPL32, SCPL34, SCPL45, scpl48, SCPL51, SCRL10, SCRL12, SCRL18, SCRL20, SCRL4,
SCRL6, SCRL7, SCRM2, SDG2, SDG21, SDG4, SDH2-1, SDH4, SDHAF2, SDIR1, SEC1A, SEC1B, SEC61 BETA, SEH1H, SEN2, SEOa, SERK1, SEX1, SFP1, SFR2, SHA1, SHI, SHN2, SHP1, SHR,
SIP1, SIP2, SIRANBP, SIZ1, SK2, SK9, SKdZeta, SKIP2, SKS1, sks18, sks5, sks7, SLAH4, SLD1, SLK1, SLP2, SLT1, SMO2-1, SMZ, SNAP33, SNC1, SNI1, SNRK2.10, SNZ, SOB5,
SOFL1, SOG1, SOL1, SOM, SOS5, SOT12, SP1L1, SP1L3, SP1L5, SPA2, SPDS3, SPK1, SPL15, SPP1, SPPA, SPS1F, SPS2, SPS3F, SPT1, SPX1, SR1, SR45, SRF7, SRPK4, SRR1,
SRT1, SRT2, SS2, ST4A, STOP1, STP14, STP9, STS, STY1, STY8, SUC1, SUC9, SUMM2, SUMO2, SUP, SUS1, SUS4, SUV2, SUVH2, SUVH5, SUVH7, SUVR2, SVR1, SVR7, SWEET13,
SWEET14, SWEET4, SWEET9, SYNC1, SYP121, SYP21, SYP23, SYP41, SYP71, SYTD, TADA, TAF11, TAR1, TAS1C, TASIR-ARF, TBL1, TBL14, TBL16, TBL20, TBL41, TBL8, TCP17, TCP2, TED7, TET11,
TET3, TET4, TET5, TET6, TFIIIA, THI1, THI2.2, THIC, THO5, THO7, THY-1, TIC, Tic22-IV, TIM44-2, TIM9, TIP1;3, TKI1, TKPR2, TLP10, TLP7, TMK1, TMN6, TMT1, TMT2, TOC1,
TOC159, TOM7-2, TON1A, TOP1ALPHA, TPPC, TPPH, TPR12, TPS11, TPS2, TPS4, TPS8, TPX2, TRH1, TRM11, TRM14, TRM17, TRM18, TRXF1, TS1, TT4, TTL, TTL2, TTN5, TUA6, TUB1,
TUB4, TUB6, TUB9, Tudor1, TXND9, TZP, UAH, UBC10, UBC16, UBC17, UBC27, UBC3, UBC34, UBC8, UBP13, UBP16, UBP1B, UBP24, UBQ1, UBQ11, UBQ13, UBQ14, UBQ3, UCC1, UCC2,
UGE2, UGE3, UGT71C5, UGT76D1, UGT78D2, UGT84A2, UGT88A1, UK/UPRT1, UMAMIT10, UMAMIT20, UMAMIT37, UMAMIT38, UMAMIT43-psi, UMAMIT6, UNE12, UNE18, UNE4, UPB1, UPI, UPL4, UPL5, UPS2, UTR1, UVI4-LIKE, UVR8,
UXS6, VEL2, VFB1, VIM1, VIM5, VIP2, VLN2, VLN4, VLN5, VND1, VND7, VPS2.1, VTC2, VTE5, WAK1, WAK5, WAKL10, WAT1, WAVH1, WCRKC2, WDR5b, WIN1, WLIM1, WNK5, WNK7,
WNK9, WOX10, WOX4, WOX5, WPP1, WRKY10, WRKY12, WRKY14, WRKY18, WRKY29, WRKY31, WRKY38, WRKY39, WRKY42, WRKY53, WRKY55, WRKY56, WRKY61, WRKY65, WRKY67, WRKY68, WRKY7, WRKY71, WUS, WVD2,
XBAT35, XCP2, XDH1, XERICO, XIP1, XPO1A, XRN3, XTH28, XTH29, XTH3, XTH30, XTH7, XYL4, YUC1, YUC10, YUC2, YUC4, YUC6, ZCF125, ZF2, ZFN2, ZFP2, ZFP5, ZIP10, ZIP7,
ZIP8, ZML1, ZW18

Regulon: RVE1 binding targets
Family: MYBrelated
Product: Homeodomain-like superfamily protein
GEO sample: GSM1925528
